Organism: Homo sapiens
Source: Human Phenotype Ontology gene annotations

Genes with this phenotype in their diseases (8):
- BSND (barttin CLCNK type accessory subunit beta): Bartter syndrome type 4 (ORPHA:89938, very frequent)
- SCNN1A (sodium channel epithelial 1 subunit alpha): pseudohypoaldosteronism, type IB1, autosomal recessive (OMIM:264350)
- SLC26A3 (solute carrier family 26 member 3): congenital secretory chloride diarrhea 1 (OMIM:214700)
- SLC12A1 (solute carrier family 12 member 1): Bartter disease type 1 (OMIM:601678, 5/5)
- CLCNKA (chloride voltage-gated channel Ka): Bartter syndrome type 4 (ORPHA:89938, very frequent)
- KCNJ1 (potassium inwardly rectifying channel subfamily J member 1): Bartter disease type 2 (OMIM:241200)
- NR3C2 (nuclear receptor subfamily 3 group C member 2): autosomal dominant pseudohypoaldosteronism type 1 (OMIM:177735)
- CLCNKB (chloride voltage-gated channel Kb): Bartter syndrome type 4 (ORPHA:89938, very frequent); Bartter disease type 3 (OMIM:607364)

Phenotype: Hyperactive renin-angiotensin system
An abnormally increased activity of the renin-angiotensin system, causing hypertension by a combination of volume excess and vasoconstrictor mechanisms.
Identifier: HP:0000841
Parent terms: is a Abnormality of renin-angiotensin system
